# Mnt (max binding protein)

Organism: Mus musculus
Source: DoRothEA
Confidence scale: A (highest, curated) to E (lowest, predicted from motifs or co-expression)

Confidence C, negative mode of regulation (56):
- Acin1 (apoptotic chromatin condensation inducer 1)
- Adgrv1 (adhesion G protein-coupled receptor V1)
- Agap3 (ArfGAP with GTPase domain, ankyrin repeat and PH domain 3)
- Ankrd11 (ankyrin repeat domain 11)
- Ap3d1 (adaptor-related protein complex 3, delta 1 subunit)
- Bcl9l (B cell CLL/lymphoma 9-like)
- Bcr (BCR activator of RhoGEF and GTPase)
- Cables1 (CDK5 and Abl enzyme substrate 1)
- Cast (calpastatin)
- Cmip (c-Maf inducing protein)
- Cobl (cordon-bleu WH2 repeat)
- Csnk1d (casein kinase 1, delta)
- Ece1 (endothelin converting enzyme 1)
- Ell (elongation factor RNA polymerase II)
- Epn2 (epsin 2)
- Evl (Ena-vasodilator stimulated phosphoprotein)
- Fam131a (family with sequence similarity 131, member A)
- Foxk2 (forkhead box K2)
- Gatad2a (GATA zinc finger domain containing 2A)
- Greb1 (gene regulated by estrogen in breast cancer protein)
- Gsn (gelsolin)
- Kdm4b (lysine (K)-specific demethylase 4B)
- Kdm6b (KDM1 lysine (K)-specific demethylase 6B)
- Lrrfip1 (leucine rich repeat (in FLII) interacting protein 1)
- Mafk (Maf bZIP transcription factor K)
- Mark2 (MAP/microtubule affinity regulating kinase 2)
- Med15 (mediator complex subunit 15)
- Mgrn1 (mahogunin, ring finger 1)
- Mideas (mitotic deacetylase associated SANT domain protein)
- Myh9 (myosin, heavy polypeptide 9, non-muscle)
- Ncor2 (nuclear receptor co-repressor 2)
- Net1 (neuroepithelial cell transforming gene 1)
- Ngly1 (N-glycanase 1)
- Pdxk (pyridoxal (pyridoxine, vitamin B6) kinase)
- Pdzrn3 (PDZ domain containing RING finger 3)
- Pfkfb3 (6-phosphofructo-2-kinase/fructose-2,6-biphosphatase 3)
- Plec (plectin)
- Por (cytochrome p450 oxidoreductase)
- Ppp2r2c (protein phosphatase 2, regulatory subunit B, gamma)
- Prkag2 (protein kinase, AMP-activated, gamma 2 non-catalytic subunit)
- Prrc2b (proline-rich coiled-coil 2B)
- Rab40c (Rab40C, member RAS oncogene family)
- Rai1 (retinoic acid induced 1)
- Rapgef1 (Rap guanine nucleotide exchange factor (GEF) 1)
- Rara (retinoic acid receptor, alpha)
- Rfx2 (regulatory factor X, 2 (influences HLA class II expression))
- Rgs3 (regulator of G-protein signaling 3)
- Sh3bp2 (SH3-domain binding protein 2)
- Ski (ski proto-oncogene)
- Slc16a3 (solute carrier family 16 (monocarboxylic acid transporters), member 3)
- Sympk (symplekin)
- Tle3 (transducin-like enhancer of split 3)
- Tmem127 (transmembrane protein 127)
- Tprg1 (transformation related protein 63 regulated 1)
- Vgll4 (vestigial like family member 4)
- Zfp395 (zinc finger protein 395)
